Organism: Mus musculus
Source: miEAA, GO Annotations indirect mature

microRNAs (4):
mmu-miR-122-5p mmu-miR-15a-5p mmu-miR-34b-5p mmu-miR-541-5p

microRNA set: methylglyoxal biosynthetic process (GO:0019242)
